# thiamine salvage

Organism: Bos taurus
Source: Gene Ontology annotations
Aspect: biological process
Evidence codes: IBA biological aspect of ancestor

A process that generates thiamine (vitamin B1) from derivatives of it without de novo synthesis.

Genes annotated directly (1):
- TPK1 (thiamin pyrophosphokinase 1): involved in, IBA

Identifier: GO:0036172
Parent terms: is a pyrimidine-containing compound salvage; is a thiamine biosynthetic process
